alcohol-induced mental disorder
Homo sapiens, Harmonizome dataset GWASdb SNP-Disease Associations

Link: http://jjwanglab.org/gwasdb/gwasdb2/gwasdb2/go_trait/DOID:251
Set type: disease
Association: gene-disease associations by manual GWAS curation
Measurement: genetic association by data aggregation from genome-wide association and other genetic association studies

Genes (11):
KCNJ6 SYT1 BICD1 SGIP1 UGDH ST6GALNAC3 LIAS RPL9 ARHGAP8 SPINDOC RIPOR2
